Organism: Mus musculus
Source: TFLink, small- and large-scale evidence (part 2 of 2)

Targets, continued:
Mrps33, Mrps35, Mrps6, Mrps7, Mrs2, Mrtfb, Mrto4, Msantd2, Msh2, Msh6, Msi2, Msl1, Msl2, Msmo1, Msn, Msrb1, Mst1r, Mt1, Mta1, Mta2, Mtarc2, Mtbp, Mtch1, Mtch2, Mtcp1,
Mtdh, Mterf3, Mterf4, Mtf1, Mtf2, Mtfmt, Mtfr1, Mtfr2, Mtg1, Mthfd1l, Mthfd2, Mthfr, Mthfsd, Mtif2, Mtln, Mtmr12, Mtmr2, Mtmr4, Mtor, Mtr, Mtres1, Mtrf1l, Mtrr, Mttp, Mus81,
Mutyh, Mvk, Mvp, Mxd1, Mxd4, Mxi1, Mxra8, Myb, Mybbp1a, Mybl2, Myc, Mycbp2, Myd88, Mydgf, Myh10, Myh9, Myl12a, Myl12b, Myl6, Mylip, Mynn, Myo18a, Myo19, Myo1c, Myo1d,
Myo1e, Myo1g, Myo5a, Myo9a, Myo9b, Mysm1, Mzt1, Mzt2, N4bp2l1, Naa10, Naa12, Naa15, Naa16, Naa20, Naa25, Naa30, Naa35, Nabp1, Nabp2, Nacc1, Nadk, Nadsyn1, Nae1, Nampt, Nanp,
Nans, Nap1l4, Napa, Napepld, Narf, Nars1, Nars2, Nasp, Nat10, Nat9, Nav2, Naxd, Naxe, Nbdy, Nbr1, Ncapd2, Ncapg, Ncapg2, Ncaph, Ncaph2, Ncbp2, Ncbp2as2, Ncbp3, Ncdn, Nceh1,
Ncf4, Nck1, Nckap1l, Ncoa2, Ncoa4, Ncoa5, Ncoa7, Ncstn, Nde1, Ndel1, Ndfip1, Ndfip2, Ndrg1, Ndufa10, Ndufa12, Ndufa13, Ndufa2, Ndufa6, Ndufa7, Ndufa8, Ndufa9, Ndufab1, Ndufaf3, Ndufaf7, Ndufb10,
Ndufb11, Ndufb2, Ndufb5, Ndufb6, Ndufb8, Ndufc1, Ndufc2, Ndufs1, Ndufs3, Ndufs5, Ndufs6, Ndufs8, Ndufv2, Ndufv3, Necap1, Necap2, Nedd1, Nedd9, Nek1, Nek4, Nek9, Nelfa, Nelfb, Nemf, Nemp2,
Nenf, Net1, Neu1, Neu3, Neurl4, Nf1, Nfat5, Nfatc2, Nfatc3, Nfe2l1, Nfe2l2, Nfil3, Nfkb2, Nfkbia, Nfkbid, Nfkbie, Nfkbil1, Nfkbiz, Nfrkb, Nfs1, Nfx1, Nfyb, Nfyc, Ngly1, Ngrn,
Nherf1, Nhp2, Niban1, Niban3, Nicn1, Nifk, Ninj1, Ninl, Nipa2, Nipal3, Nipsnap1, Nipsnap3b, Nisch, Nit1, Nit2, Nkapl, Nkiras1, Nkiras2, Nkrf, Nktr, Nle1, Nlgn2, Nlk, Nln, Nlrx1,
Nmd3, Nme2, Nme4, Nme6, Nmnat1, Nmrk1, Nmt2, Nnt, Noa1, Noazfp, Nob1, Noc2l, Noc4l, Noct, Nod2, Nol11, Nol12, Nol7, Nol8, Nom1, Nomo1, Nop10, Nop14, Nop16, Nop2,
Nop53, Nop56, Nop58, Nopchap1, Nos2, Notch1, Noxa1, Noxo1, Npat, Npc2, Npcd, Npepps, Nploc4, Npm1, Npm3, Nprl2, Nptn, Nqo1, Nqo2, Nr1h3, Nr2c2, Nr2c2ap, Nr2f1, Nr3c2, Nr4a2,
Nrarp, Nras, Nrbf2, Nrbp1, Nrdc, Nrf1, Nrip1, Nrp2, Nrros, Nsa2, Nsd2, Nsd3, Nsdhl, Nsf, Nsfl1c, Nsl1, Nsmce1, Nsmce2, Nsmce3, Nsmce4a, Nsmf, Nsrp1, Nsun3, Nsun4, Nsun5,
Nsun6, Nt5c, Nt5c2, Nt5c3, Nt5c3b, Nt5dc1, Nt5dc3, Nt5m, Ntan1, Ntaq1, Ntmt1, Ntng2, Nuak1, Nub1, Nubp1, Nucb1, Nucleolin, Nudc, Nudcd2, Nudt14, Nudt16, Nudt16l1, Nudt18, Nudt19, Nudt22,
Nudt4, Nudt5, Nudt6, Nudt8, Nudt9, Nufip1, Nup107, Nup153, Nup155, Nup188, Nup210, Nup214, Nup35, Nup42, Nup43, Nup50, Nup54, Nup58, Nup88, Nupr1, Nupr2, Nusap1, Nxf1, Oaf, Oard1,
Oat, Oaz1, Oaz2, Obi1, Ociad1, Odad1, Odad4, Odc1, Odf2l, Odr4, Ofd1, Oga, Ogdh, Ogg1, Oip5, Ola1, Olfm4, Oma1, Opa3, Optc, Orai1, Orai2, Orai3, Orc3, Orc4,
Orc5, Orc6, Ormdl1, Ormdl3, Osbp, Osbpl11, Osbpl2, Osbpl7, Osbpl8, Osbpl9, Oser1, Osgin1, Osgin2, Osm, Ost4, Ostf1, Ostm1, Otub1, Otud3, Otud4, Otud7b, Otulin, Ovca2, Oxld1, Oxr1,
Oxsm, P2rx1, P2rx4, P2ry1, P3h1, P4ha1, P4hb, P4htm, Pabir1, Pabpc1, Pabpc4, Pacc1, Pacs1, Pacs2, Pacsin2, Padi3, Paf1, Pafah1b1, Pagr1a, Paics, Paip1, Paip2, Paip2b, Pak1ip1, Pak2,
Pals1, Pals2, Pan3, Pank1, Pank2, Pank3, Pank4, Panx1, Paox, Papola, Papolg, Papss1, Pard3, Pard6a, Pard6b, Parg, Park7, Parm1, Parn, Parp10, Parp2, Parp6, Pars2, Parvg, Pask,
Pate2, Patz1, Pax5, Pax6, Paxbp1, Paxip1, Paxx, Pbld1, Pbld2, Pbrm1, Pbx3, Pbxip1, Pcbp1, Pccb, Pced1a, Pced1b, Pcf11, Pcgf5, Pcgf6, Pcid2, Pcif1, Pck2, Pcm1, Pcmt1, Pcmtd1,
Pcmtd2, Pcna, Pcnp, Pcnt, Pcnx3, Pcyox1l, Pcyt2, Pdap1, Pdcd11, Pdcd4, Pdcd5, Pdcd6ip, Pdcd7, Pdcl3, Pde12, Pde4a, Pde6d, Pdf, Pdha1, Pdhb, Pdhx, Pdia2, Pdia3, Pdia4, Pdia6,
Pdik1l, Pdk1, Pdk3, Pdlim2, Pdlim5, Pdlim7, Pdp1, Pdp2, Pdrg1, Pds5a, Pdss1, Pdss2, Pdxk, Pdzd11, Peak1, Pecr, Peli1, Pelo, Pelp1, Pemt, Pepd, Per1, Pet117, Pex10, Pex11g,
Pex12, Pex13, Pex16, Pex26, Pex3, Pex5, Pex6, Pfas, Pfdn2, Pfkfb2, Pfkfb4, Pfkl, Pfkm, Pfkp, Pfn1, Pgam5, Pgap2, Pgap3, Pgap6, Pgd, Pgghg, Pggt1b, Pgls, Pgm2l1, Pgm3,
Pgp, Pgpep1, Pgrmc1, Pgrmc2, Phactr4, Phb2, Phc2, Phc3, Pheta1, Pheta2, Phf12, Phf14, Phf19, Phf20l1, Phf21a, Phf21b, Phf3, Phf6, Phf7, Phf8, Phgdh, Phip, Phkb, Phkg2, Phlda2,
Phlda3, Phldb3, Phlpp2, Phospho1, Phospho2, Phpt1, Phtf1, Phtf2, Phyh, Phykpl, Pi4k2a, Pi4ka, Pi4kb, Pias1, Pias2, Pias3, Pias4, Pick1, Pidd1, Piezo1, Pif1, Pigf, Pigk, Pign, Pigo,
Pigp, Pigq, Pigs, Pigt, Pigw, Pigyl, Pih1d1, Pik3c2a, Pik3c2b, Pik3ca, Pik3cd, Pik3ip1, Pik3r1, Pik3r3, Pik3r4, Pik3r6, Pim2, Pim3, Pimreg, Pin1, Pin4, Pip4k2a, Pip5k1a, Pisd, Pithd1,
Pitpna, Pitpnb, Pitpnc1, Pitrm1, Pja1, Pja2, Pklr, Pkm, Pkn1, Pkn2, Pknox1, Pkp2, Pla2g15, Plaa, Plaat3, Plag1, Plagl2, Plbd2, Plcb2, Plcd3, Plcg1, Plcg2, Pld3, Plec, Plek,
Plekha2, Plekha3, Plekha4, Plekhb2, Plekhf1, Plekhf2, Plekhg5, Plekhm1, Plekhm2, Plekhm3, Plekho2, Plgrkt, Plin2, Plk1, Plk2, Plk3, Plk4, Pllp, Plod1, Plpp1, Plpp6, Plrg1, Plscr3, Plxna1, Plxnc1,
Pmaip1, Pmm1, Pmpca, Pms1, Pms2, Pmvk, Pnkd, Pnkp, Pnn, Pnp, Pnpla2, Pnpla3, Pnpla7, Pnpla8, Pnpt1, Pnrc1, Pnrc2, Pofut1, Pofut2, Poglut1, Poglut2, Pola2, Polb, Pold2, Pold3,
Pold4, Poldip2, Poldip3, Pole, Pole2, Pole4, Polg, Polg2, Polh, Poli, Polk, Polm, Poln, Polr1a, Polr1c, Polr1d, Polr1e, Polr1h, Polr1has, Polr2a, Polr2b, Polr2d, Polr2f, Polr2g, Polr2i,
Polr2j, Polr2k, Polr3b, Polr3c, Polr3d, Polr3g, Polr3gl, Polr3h, Polr3k, Polrmt, Pom121, Pomgnt1, Pomp, Pomt1, Pomt2, Pon2, Pop1, Pop5, Por, Porcn, Pot1a, Pou2af1, Pou2f2, Pou4f1, Ppa1,
Ppa2, Ppard, Ppargc1b, Ppat, Ppcdc, Ppcs, Ppdpf, Ppef2, Ppfia1, Ppfibp1, Pphln1, Ppia, Ppib, Ppid, Ppie, Ppif, Ppig, Ppih, Ppil2, Ppil4, Ppip5k2, Ppm1a, Ppm1b, Ppm1d, Ppm1f,
Ppm1g, Ppm1m, Ppox, Ppp1ca, Ppp1cb, Ppp1cc, Ppp1r10, Ppp1r12a, Ppp1r12c, Ppp1r13b, Ppp1r15a, Ppp1r15b, Ppp1r16b, Ppp1r2, Ppp1r35, Ppp1r36dn, Ppp1r3e, Ppp1r7, Ppp1r8, Ppp1r9b, Ppp2ca, Ppp2cb, Ppp2r1a, Ppp2r1b, Ppp2r2a,
Ppp2r2d, Ppp2r5a, Ppp2r5d, Ppp2r5e, Ppp3ca, Ppp3cc, Ppp3r1, Ppp4c, Ppp4r3a, Ppp4r3b, Ppp6r1, Ppt1, Pptc7, Pradc1, Praf2, Prc1, Prcp, Prdm1, Prdm10, Prdm11, Prdm2, Prdx1, Prdx2, Prdx3, Prdx4,
Prdx5, Prdx6, Preb, Prelid1, Prelid3b, Prep, Prex1, Prim2, Primpol, Prkab1, Prkab2, Prkar1a, Prkar2a, Prkar2b, Prkca, Prkcb, Prkcd, Prkd2, Prkdc, Prkx, Prmt9, Prn, Prnp, Prodh, Prorp,
Prorsd1, Proser3, Prpf19, Prpf3, Prpf39, Prpf4, Prpf40a, Prpf40b, Prpf4b, Prpf6, Prps1, Prps1l3, Prpsap1, Prpsap2, Prr11, Prr13, Prr14l, Prr5, Prrc2a, Prrc2c, Prrt2, Prss36, Prxl2a, Psap, Psat1,
Psd4, Psen1, Psen2, Psip1, Pskh1, Psma1, Psma2, Psma4, Psma5, Psma6, Psma7, Psmb2, Psmb3, Psmb4, Psmb6, Psmb8, Psmc1, Psmc5, Psmc6, Psmd11, Psmd12, Psmd2, Psmd4, Psmd7, Psmd8,
Psmd9, Psme1, Psme3, Psmg1, Psmg2, Psmg4, Pspc1, Psph, Pstk, Ptbp1, Ptbp3, Ptcd1, Ptcd2, Ptcd3, Pten, Ptger4, Ptges3, Ptges3l, Ptgir, Ptgr2, Ptgr3, Ptk2, Ptk2b, Ptma, Ptms,
Ptov1, Ptp4a1, Ptp4a2, Ptpa, Ptpn1, Ptpn11, Ptpn12, Ptpn13, Ptpn18, Ptpn21, Ptpn23, Ptpn3, Ptpn4, Ptpn6, Ptpra, Ptprcap, Ptrh2, Pts, Pttg1, Pttg1ip, Puf60, Pum1, Pum2, Pum3, Purb,
Pus1, Pus10, Pus7, Pus7l, Pvr, Pwp2, Pwwp2b, Pwwp3a, Pxmp2, Pxmp4, Pxn, Pxylp1, Pycr1, Pycr2, Pycr3, Pygb, Pygl, Pygo2, Pyroxd2, Qdpr, Qki, Qpctl, Qser1, Qsox1, Qtgal,
Qtman, R3hcc1l, R3hdm2, R3hdm4, Rab10, Rab11fip1, Rab11fip2, Rab11fip3, Rab13, Rab14, Rab18, Rab1a, Rab1b, Rab21, Rab22a, Rab23, Rab24, Rab26, Rab27a, Rab29, Rab30, Rab33b, Rab35, Rab37, Rab3a,
Rab3gap1, Rab3gap2, Rab40c, Rab43, Rab4b, Rab5b, Rab5c, Rab5if, Rab6a, Rab7, Rab8a, Rabep1, Rabgap1, Rabgap1l, Rabgef1, Rabggtb, Rabif, Rabl3, Rabl6, Rac2, Racgap1, Rad1, Rad17, Rad18, Rad21,
Rad23a, Rad23b, Rad51, Rad51ap1, Rad51c, Rad51d, Rad52, Rad54b, Rad54l, Rad9a, Raf1, Rala, Ralb, Ralbp1, Ralgapa2, Ralgapb, Ralgps1, Ralgps2, Raly, Ramac, Ramacl, Ran, Ranbp1, Ranbp2, Ranbp3,
Ranbp9, Rangap1, Rap1a, Rap1b, Rap1gap, Rap1gds1, Rap2c, Rapgef2, Rapgef6, Rara, Rars1, Rars2, Rasa1, Rasa2, Rasa3, Rasd1, Rasl11b, Rassf1, Rassf2, Rassf3, Rassf4, Rassf5, Raver1, Rb1cc1, Rbak,
Rbbp4, Rbbp6, Rbbp7, Rbbp8, Rbck1, Rbfa, Rbis, Rbks, Rbl1, Rbm10, Rbm12, Rbm14, Rbm15, Rbm15b, Rbm17, Rbm22, Rbm25, Rbm27, Rbm3, Rbm33, Rbm34, Rbm38, Rbm4, Rbm4b, Rbm5,
Rbm6, Rbm7, Rbm8a, Rbmx, Rbp2, Rbpj, Rbsn, Rbx1, Rc3h1, Rc3h2, Rcc1, Rcc2, Rccd1, Rce1, Rcl1, Rcn2, Rcor1, Rcor2, Rdh11, Rdm1, Reep4, Rela, Relch, Rell2, Relt,
Repin1, Reps1, Rere, Resf1, Retreg3, Retsat, Rexo4, Rfc4, Rfesd, Rfk, Rflnb, Rfng, Rft1, Rfwd3, Rfx1, Rfx3, Rfx7, Rfxap, Rgcc, Rgl1, Rgl2, Rgmb, Rgp1, Rgs1, Rgs11,
Rgs12, Rgs19, Rgs2, Rgs9bp, Rhag, Rhbdd2, Rhbdd3, Rhbdf2, Rheb, Rhebl1, Rhno1, Rhoa, Rhob, Rhobtb1, Rhof, Rhoq, Rhot1, Rhot2, Ric1, Ric8a, Rida, Rin3, Ring1, Rint1, Riok2,
Riok3, Riox1, Riox2, Ripk1, Ripk3, Ripor1, Rit1, Rita1, Rlim, Rmc1, Rmi2, Rmnd1, Rmnd5a, Rmp64, Rnaseh1, Rnaseh2a, Rnaseh2b, Rnasek, Rnasel, Rnd1, Rnf10, Rnf103, Rnf111, Rnf114, Rnf115,
Rnf123, Rnf128, Rnf135, Rnf14, Rnf141, Rnf145, Rnf149, Rnf157, Rnf167, Rnf168, Rnf169, Rnf17, Rnf170, Rnf181, Rnf185, Rnf187, Rnf19a, Rnf19b, Rnf2, Rnf213, Rnf216, Rnf220, Rnf225, Rnf24, Rnf25,
Rnf34, Rnf38, Rnf4, Rnf41, Rnf43, Rnf5, Rnf6, Rnf8, Rnft1, Rnmt, Rnpc3, Rnpep, Rnps1, Ro60, Rock1, Rock2, Rogdi, Romo1, Ropn1l, Rp9, Rpa1, Rpa3, Rpain, Rpap1, Rpap2,
Rpap3, Rpe, Rpf2, Rpl10, Rpl10a, Rpl11, Rpl12, Rpl13, Rpl13a, Rpl14, Rpl15, Rpl17, Rpl18, Rpl18a, Rpl19, Rpl21, Rpl22l1, Rpl23, Rpl23a, Rpl24, Rpl26, Rpl27, Rpl27a, Rpl28, Rpl3,
Rpl30, Rpl32, Rpl34, Rpl35, Rpl36, Rpl36a, Rpl37, Rpl37a, Rpl38, Rpl39, Rpl4, Rpl41, Rpl5, Rpl6, Rpl7, Rpl7a, Rpl7l1, Rpl8, Rpl9, Rplp0, Rplp1, Rplp2, Rpn1, Rpp21, Rpp25l,
Rpp38, Rprd2, Rps10, Rps12, Rps13, Rps14, Rps15, Rps15a, Rps16, Rps17, Rps18, Rps19, Rps19bp1, Rps2, Rps20, Rps21, Rps23, Rps24, Rps26, Rps27, Rps27a, Rps27l, Rps28, Rps3, Rps4x,
Rps5, Rps6, Rps6ka2, Rps6ka3, Rps6ka5, Rps6kb1, Rps6kc1, Rps7, Rps8, Rps9, Rpsa, Rpusd1, Rpusd2, Rpusd3, Rpusd4, Rrad, Rraga, Rragc, Rras, Rrbp1, Rrm2, Rrm2b, Rrn3, Rrp1, Rrp15,
Rrp1b, Rrp36, Rrp7a, Rrp8, Rsbn1, Rsbn1l, Rsl1d1, Rsrc2, Rsrp1, Rsu1, Rtf1, Rtf2, Rtn3, Rtn4, Rubcn, Rufy1, Rundc1, Runx3, Rusc1, Rusc2, Rwdd1, Rwdd2a, Rwdd2b, Rwdd4a, S100a1,
S100a10, S100a11, S1pr2, Sac3d1, Sack1d, Sack1g, Sacm1l, Sacs, Safb, Safb2, Samd1, Samd8, Samhd1, Samm50, Samsn1, Samtor, Sanbr, Sap30, Sap30l, Sapcd2, Sar1a, Sar1b, Saraf, Sarm1, Sars1,
Sart1, Sat1, Sav1, Saxo6, Saysd1, Sbds, Sbf1, Sbno1, Sbno2, Sc5d, Scaf1, Scaf11, Scaf4, Scai, Scamp2, Scamp4, Scand1, Scarb1, Scarb2, Sccpdh, Scd1, Scd2, Scfd1, Scfd2, Schip1,
Sclt1, Scly, Sco1, Scp2, Scpep1, Scrib, Scrn3, Scyl1, Scyl2, Sdad1, Sdc1, Sdc4, Sdcbp, Sde2, Sdf2, Sdf2l1, Sdf4, Sdha, Sdhaf2, Sdhaf4, Sdhc, Sdhd, Sdr39u1, Sec11a, Sec14l1,
Sec14l2, Sec16a, Sec16b, Sec22a, Sec22b, Sec23a, Sec23b, Sec24a, Sec31a, Sec61a1, Sec61a2, Sec61b, Sec61g, Sec62, Secisbp2, Sel1l, Selenbp1, Selenof, Selenoh, Selenoi, Selenos, Selenot, Selenow, Selplg, Sem1,
Sema4a, Sema7a, Senp1, Senp3, Senp5, Senp7, Senp8, Sephs2, Sepsecs, Septin10, Septin11, Septin6, Septin8, Serac1, Serbp1, Serf2, Sergef, Serhl, Serinc1, Serinc3, Serinc4, Serinc5, Sertad1, Sertad2, Sertad3,
Sesn1, Sesn2, Set, Setd1a, Setd5, Setd6, Setdb2, Setx, Sf3a1, Sf3a2, Sf3b1, Sf3b2, Sf3b4, Sf3b6, Sfpq, Sfr1, Sfswap, Sft2d1, Sft2d2, Sfxn2, Sgk1, Sgms1, Sgo1, Sgo2, Sgpp1,
Sgsm2, Sgtb, Sh2b1, Sh2b3, Sh2d2a, Sh3bgrl, Sh3bgrl3, Sh3bp2, Sh3gl1, Sh3pxd2b, Sh3yl1, Shb, Shc1, Shf, Shfl, Shisa5, Shld2, Shmt2, Shoc2, Shpk, Shprh, Siah1a, Siah1b, Siah2, Sigmar1,
Sik1, Sik2, Sike1, Sil1, Simc1, Sin3b, Sipa1l1, Sir2l1, Siral2, Sirt1, Sirt6, Sirt7, Siva1, Six5, Ska1, Ska2, Ski, Skic8, Skp1, Sla, Slain1, Slain2, Slamf6, Slbp, Slc10a3,
Slc11a2, Slc12a2, Slc12a4, Slc12a6, Slc14a1, Slc15a3, Slc15a4, Slc16a1, Slc16a10, Slc16a13, Slc16a3, Slc16a6, Slc17a5, Slc19a1, Slc19a2, Slc1a4, Slc1a5, Slc20a1, Slc22a21, Slc22a3, Slc22a5, Slc25a1, Slc25a10, Slc25a11, Slc25a15,
Slc25a16, Slc25a17, Slc25a19, Slc25a21, Slc25a22, Slc25a26, Slc25a28, Slc25a29, Slc25a3, Slc25a30, Slc25a32, Slc25a33, Slc25a34, Slc25a35, Slc25a36, Slc25a39, Slc25a4, Slc25a40, Slc25a42, Slc25a43, Slc25a44, Slc25a45, Slc25a46, Slc25a5, Slc25a51,
Slc26a2, Slc27a4, Slc29a1, Slc29a2, Slc29a3, Slc2a1, Slc2a3, Slc2a6, Slc2a8, Slc30a1, Slc30a5, Slc30a6, Slc30a7, Slc30a9, Slc31a1, Slc33a1, Slc33a2, Slc35a1, Slc35a2, Slc35b2, Slc35b3, Slc35c1, Slc35d1, Slc35e2, Slc35f5,
Slc35f6, Slc38a10, Slc38a12, Slc38a2, Slc38a9, Slc39a1, Slc39a14, Slc39a6, Slc39a9, Slc3a2, Slc40a1, Slc41a1, Slc43a1, Slc43a3, Slc44a1, Slc45a3, Slc45a4, Slc46a1, Slc48a1, Slc4a11, Slc4a2, Slc4a7, Slc50a1, Slc52a3, Slc5a3,
Slc5a5, Slc5a6, Slc61a1, Slc66a1, Slc66a2, Slc68a1, Slc68a2, Slc6a6, Slc71a2, Slc72a1, Slc75a1, Slc7a1, Slc7a4, Slc7a5, Slc7a6, Slc9a1, Slfn14, Slfn3, Slirp, Slk, Slmap, Sltm, Slx1b, Slx4, Slx4ip,
Slx9, Smad3, Smad4, Smad5, Smad6, Smad7, Smap2, Smarca4, Smarca5, Smarcal1, Smarcb1, Smarcc1, Smarce1, Smc2, Smc3, Smc5, Smc6, Smchd1, Smcr8, Smdt1, Smg1, Smg5, Smg6, Smim10l1, Smim12,
Smim14, Smim24, Smim29, Smim33, Smim7, Smim8, Smn1, Smndc1, Smo, Smpd1, Smtn, Smtnl2, Smu1, Smurf2, Smyd2, Smyd4, Snai1, Snap23, Snap29, Snap47, Snapc1, Snapc3, Snapc4, Snapc5, Snapin,
Snd1, Snip1, Snn, Snrk, Snrnp25, Snrnp40, Snrnp48, Snrnp70, Snrpb, Snrpd2, Snrpd3, Snrpg, Sntb2, Snu13, Snupn, Snx1, Snx10, Snx11, Snx13, Snx15, Snx17, Snx19, Snx2, Snx20, Snx29,
Snx3, Snx30, Snx4, Snx5, Snx8, Snx9, Soat2, Socs1, Socs3, Socs4, Socs6, Socs7, Sod1, Son, Sort1, Sos1, Sowahc, Sp1, Sp100, Sp3, Sp4, Sp6, Spag4, Spag7, Spag9,
Spart, Spata1, Spata17, Spata2l, Spata6l, Spc24, Spc25, Spcs1, Spcs2, Spcs3, Spdl1, Spdye4b, Specc1l, Speg, Spg11, Spg21, Spg7, Sphk1, Sphk2, Spi1, Spib, Spice1, Spindoc, Spink10, Spon2,
Spopl, Sppl2a, Sppl2b, Sppl3, Spr, Sprtn, Spry4, Spryd3, Spryd4, Spryd7, Spsb2, Sptan1, Sptbn1, Sptbn4, Sptlc2, Sptssa, Sqle, Sqstm1, Sra1, Srbd1, Srcap, Srd5a3, Srebf1, Srgap2, Srgn,
Srl, Srm, Srp14, Srp19, Srp68, Srp9, Srpk1, Srpk2, Srpk3, Srpra, Srprb, Srr, Srrm2, Srrt, Srsf1, Srsf10, Srsf11, Srsf2, Srsf3, Srsf4, Srsf5, Srsf6, Srsf7, Srsf9, Ss18,
Ss18l1, Ssb, Ssbp1, Ssbp3, Ssc4d, Ssh1, Ssh2, Ssmem1, Ssna1, Ssr1, Ssr3, Ssr4, Ssx2ip, St3gal2, St3gal3, St3gal4, St6galnac3, St6galnac4, St6galnac6, St7, St7l, St8sia4, Stag1, Stam2, Stambpl1,
Stard3, Stard3nl, Stard4, Stard5, Stard7, Stat5a, Stat6, Stau1, Steap3, Stil, Stim2, Stimate, Stip1, Stk10, Stk11, Stk11ip, Stk16, Stk17b, Stk24, Stk25, Stk3, Stk36, Stk4, Stk40, Stkld1,
Stmn1, Stom, Stoml1, Stoml2, Stpg1, Strada, Stradb, Strap, Strip1, Strn3, Strn4, Stt3a, Stt3b, Stx12, Stx17, Stx1a, Stx2, Stx4a, Stx5a, Stx7, Stx8, Stxbp2, Stxbp3, Stxbp4, Stxbp5,
Styx, Styxl1, Sub1, Suclg2, Sufu, Sugp1, Sugp2, Sumf2, Sumo2, Sumo3, Sun1, Supt16, Supt20, Supt4a, Supt6, Supv3l1, Surf1, Surf2, Surf4, Surf6, Susd3, Susd6, Suv39h1, Suv39h2, Svbp,
Swap70, Swi5, Swt1, Syap1, Syf2, Sympk, Syn3, Syncrip, Syngr2, Syngr4, Synj1, Synj2bp, Synrg, Sypl1, Syt11, Syvn1, Szrd1, Szt2, Tab2, Tab3, Tacc1, Tacc3, Taco1, Tada2a, Tada3,
Taf10, Taf12, Taf13, Taf15, Taf1a, Taf1c, Taf1d, Taf3, Taf4, Taf4b, Taf5, Taf5l, Taf6l, Taf8, Taf9, Tagap, Tal1, Taldo1, Tamalin, Tango2, Tango6, Tank, Taok1, Taok2, Taok3,
Tap2, Tapbp, Tapt1, Tarbp1, Tarbp2, Tardbp, Tars1, Tars2, Tars3, Tasor, Tasor2, Tasp1, Tatdn2, Tatdn3, Tax1bp3, Tbc1d1, Tbc1d10a, Tbc1d10b, Tbc1d10c, Tbc1d13, Tbc1d16, Tbc1d20, Tbc1d22a, Tbc1d25, Tbc1d31,
Tbc1d5, Tbc1d8, Tbc1d9b, Tbcb, Tbcc, Tbccd1, Tbk1, Tbl1xr1, Tbl2, Tbl3, Tbpl1, Tbrg1, Tbrg4, Tcaim, Tcea1, Tcea2, Tceanc, Tceanc2, Tcerg1, Tcf12, Tcf25, Tcf4, Tcirg1, Tcp1, Tcta,
Tdg, Tdp1, Tdp2, Tdrd3, Tdrd9, Tec, Tecr, Tedc1, Tedc2, Tefm, Telo2, Ten1, Tent2, Tent4a, Tent4b, Tent5a, Tent5b, Tent5c, Terf1, Tet2, Tet3, Tex10, Tex14, Tex22, Tex261,
Tex30, Tfam, Tfb2m, Tfcp2, Tfe3, Tfg, Tfip11, Tfrc, Tgfb1, Tgfbr1, Tgfbrap1, Tgif1, Tgoln1, Tgs1, Thada, Thap12, Thap2, Thap4, Thap7, Them4, Themis2, Thnsl1, Thoc1, Thop1, Thra,
Thrap3, Thumpd1, Thumpd3, Thyn1, Tial1, Ticam1, Ticrr, Tigar, Tigd3, Tigd5, Timeless, Timm17a, Timm21, Timm23, Timm44, Timm50, Timm8a1, Timm8b, Timm9, Timmdc1, Tiparp, Tipin, Tiprl, Tk1, Tk2,
Tlcd1, Tlcd2, Tlcd3a, Tle1, Tle4, Tlk2, Tlnrd1, Tm2d1, Tm2d2, Tm2d3, Tm9sf1, Tm9sf2, Tm9sf3, Tma7, Tmbim6, Tmc6, Tmcc1, Tmcc3, Tmco1, Tmco4, Tmco6, Tmed1, Tmed3, Tmed4, Tmed5,
Tmed7, Tmed9, Tmem106a, Tmem106b, Tmem106c, Tmem116, Tmem120a, Tmem120b, Tmem123, Tmem125, Tmem126a, Tmem126b, Tmem127, Tmem128, Tmem129, Tmem131, Tmem131l, Tmem138, Tmem143, Tmem147, Tmem14c, Tmem158, Tmem161a, Tmem164, Tmem165,
Tmem168, Tmem169, Tmem170b, Tmem175, Tmem177, Tmem179b, Tmem183a, Tmem184b, Tmem185a, Tmem185b, Tmem19, Tmem198b, Tmem205, Tmem208, Tmem209, Tmem214, Tmem216, Tmem218, Tmem220, Tmem221, Tmem223, Tmem230, Tmem234, Tmem242, Tmem243,
Tmem248, Tmem256, Tmem263, Tmem268, Tmem38b, Tmem39a, Tmem41a, Tmem42, Tmem50b, Tmem59, Tmem60, Tmem64, Tmem65, Tmem68, Tmem70, Tmem79, Tmem80, Tmem87a, Tmem87b, Tmem94, Tmem97, Tmf1, Tmpo, Tmsb10, Tmsb4x,
Tmt1a, Tmtc4, Tmx1, Tmx4, Tnf, Tnfaip1, Tnfaip2, Tnfaip3, Tnfaip8, Tnfaip8l1, Tnfrsf12a, Tnfrsf13b, Tnfrsf13c, Tnfrsf14, Tnfrsf9, Tnfsf9, Tnik, Tnip1, Tnk2, Tnks2, Tnni3, Tnpo1, Tnpo3, Tnrc18, Tnrc6b,
Tnrc6c, Tob1, Tob2, Toe1, Togaram1, Tollip, Tomm22, Tomm34, Tomm40, Tomm5, Tomm6, Tomm7, Tomm70a, Top1, Top2a, Top2b, Top3a, Topbp1, Tor1a, Tor1aip2, Tor1b, Tpcn1, Tpd52l2, Tpi1, Tpk1,
Tpmt, Tpp2, Tpr, Tprg1l, Tprn, Tpst1, Tpst2, Tpt1, Tra2a, Tra2b, Tradd, Traf1, Traf2, Traf3, Traf4, Traf6, Traf7, Trafd1, Traip, Trak2, Trap1, Trap1a, Trappc1, Trappc11, Trappc13,
Trappc14, Trappc2, Trappc2b, Trappc3, Trappc6a, Trappc6b, Trappc8, Trav13-5, Trex1, Trib1, Trib3, Trim11, Trim12c, Trim13, Trim14, Trim17, Trim23, Trim24, Trim25, Trim27, Trim35, Trim39, Trim40, Trim56, Trim59,
Triobp, Trip13, Trip4, Trir, Trmo, Trmt1, Trmt10a, Trmt10c, Trmt11, Trmt112, Trmt1l, Trmt2a, Trmt2b, Trmt44, Trmu, Trnau1ap, Trnt1, Troap, Trp53bp2, Trp53i13, Trp53inp1, Trpc4ap, Trpm4, Trpm7, Trpm8,
Trpt1, Trrap, Trub1, Tsacc, Tsc1, Tsc22d1, Tsc22d2, Tsc22d3, Tsc22d4, Tsen2, Tsen54, Tsfm, Tsg101, Tshz1, Tsnax, Tspan13, Tspan14, Tspan31, Tspan32, Tspan33, Tspan5, Tspoap1, Tspyl2, Tsr1, Tssc4,
Tssk6, Tst, Tstd2, Ttc1, Ttc14, Ttc17, Ttc19, Ttc21a, Ttc27, Ttc3, Ttc38, Ttc39b, Ttc39d, Ttc4, Ttc41, Ttc9c, Ttf1, Tti2, Ttk, Ttll1, Ttll12, Ttll4, Ttpal, Ttyh2, Tuba1a,
Tuba1b, Tuba1c, Tuba4a, Tubb2a, Tubb2b, Tubb4b, Tubb5, Tubb6, Tubd1, Tubg1, Tubg2, Tubgcp4, Tubgcp5, Tulp3, Tulp4, Tusc2, Tut1, Tut7, Tvp23b, Twf1, Twf2, Twnk, Twsg1, Txlna, Txn1,
Txn2, Txndc11, Txndc12, Txndc15, Txndc17, Txndc9, Txnip, Txnl1, Txnl4a, Txnrd2, Tyms, Tyw1, Tyw2, Tyw5, Tzmp1, U2af1, U2af2, Uap1, Uap1l1, Uba1, Uba2, Uba3, Uba52, Uba6, Uba7,
Ubac1, Ubald1, Ubald2, Ubap1, Ubap2l, Ubash3a, Ubb, Ubc, Ube2a, Ube2c, Ube2d1, Ube2d3, Ube2e1, Ube2f, Ube2g1, Ube2i, Ube2j1, Ube2k, Ube2l3, Ube2m, Ube2n, Ube2q1, Ube2q2, Ube2s, Ube2t,
Ube2v1, Ube2v2, Ube2w, Ube2z, Ube3a, Ube3b, Ube3c, Ube4a, Ube4b, Ubiad1, Ubl4a, Ubl7, Ubn1, Ubn2, Ubox5, Ubp1, Ubqln1, Ubqln2, Ubqln4, Ubr1, Ubr2, Ubr4, Ubr7, Ubtd1, Ubtd2,
Ubxn1, Ubxn11, Ubxn2a, Ubxn2b, Ubxn7, Ubxn8, Uchl5, Uck1, Uck2, Uckl1, Ucp2, Ufd1, Ufl1, Ufsp1, Ugdh, Uggt1, Uggt2, Ugp2, Uimc1, Ulk1, Ulk2, Ulk3, Umad1, Umps, Unc119,
Unc13b, Unc13d, Unc50, Unc93b1, Unkl, Upf1, Upf2, Upf3a, Upf3b, Uqcc1, Uqcc2, Uqcc3, Uqcc4, Uqcc5, Uqcc6, Uqcr10, Uqcr11, Uqcrb, Uqcrc2, Uqcrfs1, Uqcrh, Uqcrq, Urb2, Urgcp, Uros,
Usb1, Uso1, Usp1, Usp10, Usp11, Usp14, Usp15, Usp16, Usp19, Usp2, Usp20, Usp22, Usp24, Usp25, Usp27x, Usp31, Usp32, Usp33, Usp34, Usp36, Usp4, Usp42, Usp45, Usp46, Usp47,
Usp48, Usp5, Usp8, Usp9x, Uspl1, Utp14a, Utp14b, Utp15, Utp18, Utp23, Utp4, Utp6, Uvssa, Uxs1, Vamp1, Vamp2, Vamp3, Vamp4, Vamp5, Vapa, Vapb, Vars1, Vars2, Vav1, Vav2,
Vbp1, Vcp, Vcpip1, Vcpkmt, Vdac1, Vdac2, Vdac3, Vegfa, Vezf1, Vezt, Vgll4, Vhl, Vim, Vipas39, Vma12, Vma22, Vmp1, Vps11, Vps13b, Vps16, Vps18, Vps25, Vps26c, Vps28, Vps33a,
Vps33b, Vps35, Vps35l, Vps37a, Vps37b, Vps39, Vps45, Vps52, Vps53, Vps8, Vrk2, Vsig10, Vsir, Vti1a, Wapl, Wars1, Wars2, Was, Wasf1, Washc1, Washc3, Washc4, Washc5, Wasl, Wbp1,
Wbp11, Wbp4, Wdcp, Wdfy3, Wdfy4, Wdhd1, Wdr1, Wdr11, Wdr12, Wdr19, Wdr25, Wdr26, Wdr33, Wdr35, Wdr37, Wdr4, Wdr43, Wdr44, Wdr45b, Wdr5, Wdr53, Wdr55, Wdr59, Wdr5b, Wdr7,
Wdr73, Wdr74, Wdr75, Wdr76, Wdr82, Wdr83, Wdr89, Wdr91, Wdsub1, Wfdc3, Whamm, Whr1, Wipf1, Wipf2, Wipi2, Wiz, Wnk1, Wnt16, Wrnip1, Wsb1, Wtap, Wwc2, Wwp1, Xbp1, Xkr5,
Xpa, Xpnpep1, Xpo1, Xpo4, Xpo5, Xpo6, Xpr1, Xrcc2, Xrcc5, Xrcc6, Xrra1, Xtbd1, Xxylt1, Xylt1, Xylt2, Yae1d1, Yaf2, Yars2, Ybx1, Ybx3, Yeats2, Yeats4, Yes1, Yif1b, Yipf1,
Yipf2, Yipf3, Yipf5, Yjefn3, Yju2b, Ykt6, Ylpm1, Yme1l1, Yod1, Yrdc, Ythdc1, Ythdf1, Ythdf2, Ythdf3, Ywhab, Ywhae, Ywhag, Ywhah, Ywhaq, Ywhaz, Yy1, Zbed4, Zbtb11, Zbtb17, Zbtb20,
Zbtb21, Zbtb24, Zbtb26, Zbtb3, Zbtb35, Zbtb37, Zbtb41, Zbtb42, Zbtb43, Zbtb44, Zbtb48, Zbtb49, Zbtb6, Zbtb7a, Zbtb8os, Zbtb9, Zc2hc1a, Zc3h10, Zc3h12a, Zc3h13, Zc3h15, Zc3h18, Zc3h4, Zc3h7a, Zc3hav1,
Zc3hav1l, Zcchc10, Zcchc17, Zcchc7, Zcchc8, Zcchc9, Zcrb1, Zdhhc12, Zdhhc13, Zdhhc14, Zdhhc17, Zdhhc20, Zdhhc21, Zdhhc24, Zdhhc3, Zdhhc4, Zdhhc5, Zdhhc6, Zdhhc7, Zdhhc9, Zeb2, Zer1, Zfand1, Zfand2a, Zfand3,
Zfand4, Zfand5, Zfas1, Zfat, Zfc3h1, Zfp1, Zfp1006, Zfp101, Zfp119a, Zfp119b, Zfp12, Zfp13, Zfp142, Zfp146, Zfp148, Zfp157, Zfp160, Zfp207, Zfp219, Zfp229, Zfp236, Zfp239, Zfp251, Zfp26, Zfp263,
Zfp266, Zfp267, Zfp275, Zfp280b, Zfp280c, Zfp281, Zfp292, Zfp296, Zfp30, Zfp316, Zfp318, Zfp319, Zfp324, Zfp326, Zfp329, Zfp335, Zfp346, Zfp354c, Zfp36, Zfp362, Zfp367, Zfp369, Zfp36l1, Zfp36l2, Zfp382,
Zfp384, Zfp39, Zfp397, Zfp407, Zfp408, Zfp41, Zfp410, Zfp414, Zfp422, Zfp426, Zfp438, Zfp446, Zfp451, Zfp46, Zfp512b, Zfp513, Zfp518a, Zfp526, Zfp532, Zfp553, Zfp560, Zfp568, Zfp574, Zfp592, Zfp598,
Zfp599, Zfp60, Zfp617, Zfp622, Zfp628, Zfp638, Zfp639, Zfp644, Zfp646, Zfp652, Zfp653, Zfp655, Zfp664, Zfp667, Zfp668, Zfp672, Zfp68, Zfp687, Zfp688, Zfp69, Zfp691, Zfp7, Zfp703, Zfp706, Zfp707,
Zfp708, Zfp740, Zfp746, Zfp747, Zfp764, Zfp764l1, Zfp771, Zfp777, Zfp784, Zfp800, Zfp81, Zfp810, Zfp82, Zfp821, Zfp825, Zfp830, Zfp850, Zfp866, Zfp867, Zfp868, Zfp871, Zfp940, Zfp950, Zfp954, Zfp956,
Zfp958, Zfp961, Zfr, Zfyve16, Zfyve19, Zgpat, Zgrf1, Zhx1, Zhx3, Zkscan1, Zkscan14, Zkscan5, Zkscan6, Zkscan8, Zmat1, Zmat2, Zmat3, Zmat5, Zmiz2, Zmym1, Zmynd12, Zmynd8, Znfx1, Znhit2, Znhit6,
Znrf2, Znrf3, Zpbp, Zpbp2, Zranb1, Zranb2, Zrsr2, Zscan10, Zscan21, Zscan25, Zscan29, Zswim1, Zswim3, Zswim6, Zswim7, Zw10, Zwilch, Zwint, Zxdc, Zyg11b, Zzef1, Zzz3

Transcription factor: Zmiz1 (zinc finger, MIZ-type containing 1)
